# nor-spermidine metabolic process

Organism: Macaca mulatta
Source: Gene Ontology annotations
Aspect: biological process
Evidence codes: IEA electronic annotation

The chemical reactions and pathways involving nor-spermidine, a compound related to spermidine, N-(3-aminopropyl)-1,4-diaminobutane.

Genes annotated directly (1):
- SAT2 (spermidine/spermine N1-acetyltransferase family member 2): involved in, IEA

Identifier: GO:0046204
Synonyms: nor-spermidine metabolism
Parent terms: is a polyamine metabolic process
